Organism: Homo sapiens
Source: Harmonizome dataset Pathway Commons Protein-Protein Interactions
Set type: interacting protein
Association: protein-protein associations from low-throughput or high-throughput protein-protein interaction data
Measurement: association by data aggregation

Genes (8):
UBE2D2, UBE2E1, UBE2C, CDK2, PCNA, UBE2H, UBE2D3, UBE2D1

Gene list: POLM
polymerase (DNA directed), mu.  (NCBI Entrez Gene Database, 27434)
Link: http://www.ncbi.nlm.nih.gov/gene/27434
